CAV1
Homo sapiens, Harmonizome dataset Pathway Commons Protein-Protein Interactions

caveolin 1, caveolae protein, 22kDa. The scaffolding protein encoded by this gene is the main component of the caveolae plasma membranes found in most cell types. The protein links integrin subunits to the tyrosine kinase FYN, an initiating step in coupling integrins to the Ras-ERK pathway and promoting cell cycle progression. The gene is a tumor suppressor gene candidate and a negative regulator of the Ras-p42/44 mitogen-activated kinase cascade. Caveolin 1 and caveolin 2 are located next to each other on chromosome 7 and express colocalizing proteins that form a stable hetero-oligomeric complex. Mutations in this gene have been associated with Berardinelli-Seip congenital lipodystrophy. Alternatively spliced transcripts encode alpha and beta isoforms of caveolin 1.[provided by RefSeq, Mar 2010] (NCBI Entrez Gene Database, 857)

Link: http://www.ncbi.nlm.nih.gov/gene/857
Set type: interacting protein
Association: protein-protein associations from low-throughput or high-throughput protein-protein interaction data
Measurement: association by data aggregation

Genes (278):
ABCB1, ABL1, ABL2, ACIN1, ACTB, AKAP1, ALCAM, ANXA2, APP, AQP3, AR, ATG12, ATG5, ATP1A1, ATP1B1, ATP2A2, ATP4A, ATP5F1B, ATXN10, AXIN1, BCAR1, BCAR3, BID, BMPR1A, BMPR2,
BMX, BSG, BST1, BTK, CALM1, CAV2, CAVIN1, CAVIN2, CAVIN3, CBL, CBLB, CD40, CD44, CD59, CDCP1, CDH1, CDK1, CKAP4, CLIC4, CLTA, CLTCL1, CSE1L, CSK, CSNK2A1, CSNK2A2,
CTNNA1, CTNNB1, CTNND1, CXCR4, DAG1, DERL1, DLC1, DMBT1, DNAJA1, DNAJA2, DNAJA3, DNM1, EDNRB, EEF1A1, EFNB1, EGF, EGFR, EIF2B3, EPHA2, EPHB4, EPS15L1, ERBB2, ESR1, F2R, FAS,
FASTKD4, FHL2, FKBP1A, FLNA, FLOT1, FLOT2, FN1, FYN, FZD5, FZD6, GAPDH, GJA1, GJA3, GJB1, GJB2, GLIPR2, GNAI2, GP2, GRB10, GRB2, GRB7, GRK1, GRK2, GRK5, GSK3B,
H1-4, H2BC7, HDAC6, HLA-B, HNF4A, HNRNPF, HNRNPH1, HNRNPK, HOXC10, HRAS, HSP90AA1, HSP90AB1, HSPA1B, HSPA5, HSPA8, HSPA9, HSPB1, HSPD1, HTR1F, ICAM1, ID1, IGF1R, IGFBP3, IGHA1, IGKC,
ILK, INS, INSR, IRAK1, IRS1, ITCH, ITGA3, ITGB1, ITPR3, KCNA3, KCNA5, KCNMA1, KCNN3, KDR, KPNB1, KRT1, KRT14, KRT17, KRT5, KRT6A, LGALS1, LRP1, LRP6, LRRC59, LYN,
MALL, MAP1LC3B, MAPK1, MAPK3, MCAM, MCL1, MLC1, MMP14, MYRIP, NCF1, NEDD8, NEO1, NEU3, NF1, NGFR, NKD2, NOS2, NOS3, NT5E, NTRK1, P4HB, PCED1A, PDGFRA, PDGFRB, PDIA3,
PDIA6, PEX19, PKP2, PLAA, PLCG1, PLD1, PLD2, PLIN1, POU3F3, PPP1CA, PPP2CA, PPP2R1A, PPP2R1B, PRKACA, PRKAR2A, PRNP, PROCR, PTCH1, PTEN, PTGIS, PTGS1, PTGS2, PTK2, PTK2B, PTPA,
PTPN1, PTPN11, PTPN6, PTPRF, PXN, RAB27B, RAC1, RADIL, RAP1A, RASA1, RCVRN, RHOA, RHOC, RIPK1, RPA1, RPA2, RPA3, S100A11, S100A9, S1PR1, SCARB2, SCP2, SEC13, SELENOS, SFN,
SH2D3C, SHC1, SLC25A3, SLC25A5, SLC3A2, SMAD1, SMAD2, SMAD4, SMAD5, SMAD9, SNCA, SOS1, SQSTM1, SRC, STAT3, STIM1, STOML3, STRN, STRN4, TGFBR1, TMED10, TMED2, TNF, TNFRSF1A, TNFRSF1B,
TNK2, TNS2, TOLLIP, TRADD, TRAF2, TRAF6, TRIM29, TRPC1, TSC2, TUBA1A, TUBA4A, TUBB, TXN, TXNRD1, UBB, UBC, UBE2M, UBXN6, UFD1, VAV2, VCP, VDAC1, WNT3A, XPOT, YES1,
YWHAE, YWHAQ, YWHAZ
